Organism: Homo sapiens
Source: Harmonizome dataset CCLE Cell Line Gene Mutation Profiles
Set type: cell line
Association: gene-cell line associations by mutation of gene in cell line
Measurement: gene mutation by hybrid capture sequencing

Genes (231):
PI4KA, GPHN, MAP3K5, TENM1, TEC, NF1, UBE3B, PPARA, PHIP, MRTFA, DST, VEGFC, TNRC6B, LETM2, LAMA1, ATR, NUP214, PRKCE, TTK, PIK3CA, KAT6B, THBS3, FNBP1, PKHD1, RICTOR,
AKAP9, SS18, ARID1A, WEE2, CDC42BPB, GPR141, TRPS1, FOXP1, GRIA3, MAPK14, PLCB2, ADAMTS2, MSH5, STAT5A, SLC22A3, DSTYK, WNK1, AFDN, BICRA, NFKB1, HAPLN1, NUAK1, MAML2, ALPK3, HMMR,
ACACB, MAML3, MCM4, MSH3, ZNF423, RUNX2, NCAM1, ITPR2, PIK3CD, NYNRIN, ADAMTS18, MYBL2, AAK1, IDH2, RAD50, ALPK1, FMN2, CUBN, SLK, ACVR1B, MAST1, NACA, ANAPC5, MAP4K1, NSD3,
PRKCI, ALPK2, BRD2, MAPKBP1, WRN, P4HB, STK3, PIK3R1, MTCL1, PTCH1, OMD, TGFBR2, IGF1R, TRIO, NCAPD3, GLG1, TIE1, TTN, TNK2, KAT6A, AFF4, SMO, RBBP8, JAK1, DOCK3,
WT1, TFDP1, MAP3K14, SIK1, MAP3K21, ILK, SPTAN1, HSP90B1, PGGT1B, EPHA5, NEK3, KALRN, MSH2, CDK20, ROCK1, SMARCA4, XPA, WAS, ATM, NFKB2, ABCC4, GNAS, PML, PRKDC, NIPBL,
GLI2, ABI1, INSR, EIF4G1, SEPTIN6, AIFM3, FBXW7, ROBO2, ADGRG4, BLNK, MAST2, BMPR1B, NR1H2, DDX6, EIF2AK3, CHD8, CAMK2D, MYLK, JAG1, AIFM1, EPHA6, CACNB2, RGL4, PAK5, ACSL6,
CXCR2, FLNB, NGF, AKAP12, TAF1, RBPJ, CREB3L2, CSNK1A1L, EIF4A2, STAG3, CDC42BPA, NLRP3, EP300, DNAH8, RECQL4, FANCM, FASN, ITPR1, DDR1, DGKB, STK31, CCN3, MAP3K7, NCOA3, PGR,
FN1, ADAM28, HIPK3, ETV1, BRCA1, KMT2C, PAX5, MLH1, TYRO3, RARG, RALBP1, DFFB, CHD1, AURKC, TRRAP, PDE4DIP, FUS, PXDN, CSMD3, PREX2, ERBB4, FLNC, KIAA1549, IL1RAP, TLN1,
SULF1, ULK2, TMEM123, PDCD11, MERTK, BRCC3, ADARB2, BRSK1, MAP3K1, LGR5, USP6, PTEN, SMAD4, SPEN, TPR, CLTCL1, AGAP2, COL18A1, IFNA2, NPAT, COL14A1, NRK, NSD1, ADCK1, BIRC6,
MAP2K1, PLCG2, PRKCD, STK32A, RPL22, PTK7

Gene set: JHUEM1
A immortal human uterus-derived cell line cell that has the characteristics: Japanese uterine endometrioid adenocarcinoma G2. Said CA125, CEA producing. (Cell Line Ontology, CLO_0050873)
